hsa-miR-3617-5p
Homo sapiens, ENCORI (starBase), predicted sites supported by Argonaute CLIP-seq

Targets (868):
PURB, PPP1R12B, IGF2, EFNA5, OIP5, UTY, ZNF286A, SRSF2, LRRC8B, LIFR, WASF3, ARSK, USP44, SERPINB9, HYCC1, QKI, DCAF4L2, KCNK1, PALLD, SRSF12, TMEM43, SLC39A9, RBM26, C12orf75, FAM20B,
TBC1D2B, DDX17, PTPRD, ZNF207, ESR1, DPY19L4, ARF4, KIF5B, NR4A3, WDR72, HSDL1, IP6K2, S1PR1, UTRN, MAPK8IP3, HECA, RAP1GAP2, MAN1A1, POGZ, ALG10, OTUD6B, SMC5, SMARCAD1, ANO5, ZNF365,
SENP1, POLR2M, CSRNP2, SEPTIN11, PPP6C, ZNF706, ZNF449, HNRNPA1, HS3ST3B1, TRPS1, STX7, WWC2, RC3H1, SVIP, STIM1, TSPYL4, CCDC120, UBE2V2, SSR3, SLC30A1, RLIM, MMGT1, ANKRD13C, MBNL2, SLC7A11,
SLC35D2, SMARCC1, PRKX, ACAP2, JADE3, MAPK10, MELK, THSD4, AGL, SLC30A6, KSR1, SPOPL, SS18L1, SOX11, MOSMO, CELF2, GLRX2, AJUBA, AL358113.1, ATP6V1G1, EVC, SECISBP2L, B4GALT6, WDFY1, HLF,
FNDC3B, RND3, PTP4A1, KPNA1, LRATD2, TPM3, ATP9A, ZDBF2, LZTS2, NUP62, DNM3, YWHAB, PAK2, RNF141, ANXA4, PNISR, PPTC7, NFYA, DDX20, USP31, ZFR, SLC44A1, LYPLAL1, SRPK1, MIEF1,
SLC26A2, ERO1A, CCDC71L, TPD52, BBX, CCPG1, SLC4A7, PDE3A, PRKAA2, SRSF5, CRKL, RGS7BP, OGT, MAT2A, MAX, FOXN3, ZNF704, POLE3, ZNF106, RC3H2, ZKSCAN8, RAB11FIP5, ATP6AP2, ZC3H6, GLS,
PCGF3, NPTX1, ATF7, LXN, CCSER2, ZSWIM6, STRN3, DIPK2A, KTN1, AMOTL1, MTMR6, SYNJ2, FOXP1, ZBED6, BNIP3L, TGS1, ELK4, PLK2, MAP3K2, VEZF1, SBNO1, UHMK1, KLHL24, SLC5A3, KIF2C,
HELLS, UBE2Z, CHIC1, ARPP19, TMEM123, NF1, AGO1, SLC71A2, SH3BP5, NCS1, SIPA1L1, RSPH3, RNF169, SRSF1, TMEM47, PKIA, ZBTB26, TGFBR1, ENY2, COPB1, PSIP1, GNAQ, PAM, C9orf78, GSK3B,
KRT80, SIAH2, DDAH1, CACNB4, UACA, XRN1, EIF4A2, NR6A1, NRP2, CD55, CXCL2, EEIG2, SUCO, INO80D, SMARCA1, CEP97, NPAS3, ARLN, APLN, CBX1, SON, RBM3, GABRA4, TGIF1, SERTAD2,
RCOR3, ID4, MAGEE1, NUBPL, AC015813.2, H1-0, ELAVL2, RANBP6, BPTF, PCDH7, ZNF764, KDM5A, MOB1B, AGO2, TMEM168, AKIRIN1, ARID4A, HSPA13, NBN, HMG20A, TET2, PIK3R3, CARD8, KPNA6, DNAJC21,
B3GALNT2, CNOT6, EIF4B, ZBTB34, RPL23, SLC39A6, GIMAP6, RPL38, TNFRSF21, SMARCA2, NAPEPLD, LYRM1, DPAGT1, UBXN7, ETAA1, KLHL7, AP1AR, PTPRG, MTCH2, DYRK1A, LRRC8C, DCUN1D1, PRTG, IPO8, ZNF395,
FLVCR1, ADNP, LMBRD2, USP37, PFN2, PDCL, EFCAB14, AMOT, DDX3X, KCNE4, RBMS3, WDR26, RSF1, TMED5, PRKACB, DYRK2, ZNF654, TRUB1, SEC14L1, PRDX3, USP33, RAP2C, GPR176, NIN, MANEA,
TMX1, KLHL15, DENND6A, PRKDC, PLP1, ASPH, POU3F2, SRGAP1, FOXJ3, HIPK2, KBTBD11, GLIS3, LCOR, BRI3BP, AGFG1, FGFR1, GFOD1, XPO4, CD44, XIAP, PDE5A, RTF1, GDE1, YTHDF2, ONECUT2,
PRPF40A, TMED10, TAOK1, SUB1, FNIP1, TGFBR3, SEC24A, FRMD6, TMEM170B, RGL1, ENAH, NDUFB5, JADE2, NEURL1B, SSH2, TMEM87B, TRDN, RFX7, SPPL3, WDR5, CBX5, ADAMTS5, FAT1, DCP2, ALG6,
ATL2, RNF213, USP53, AC026786.1, OSBPL3, CPD, SRD5A1, BAALC, TLNRD1, EPB41L4B, GLYR1, DESI2, RRP15, ENPP5, PPP2R5E, KIF5A, FEM1C, RAD1, ODC1, ZDHHC13, MAPKAPK2, SMURF1, RCOR1, ERBIN, TMOD2,
HIGD1A, SLC39A14, TUBA1B, LRP6, LARP1, PIGM, SPTBN1, TMT1A, CPED1, PYGO1, DDX3Y, LPP, SLC30A7, SNX1, ATP7A, PCDH9, RAD21, SH3BP2, MYLIP, UCHL1, UBE2D3, TM4SF1, APC, RRP1B, KDM7A,
CSRNP3, STAG2, STX12, EDEM3, ACLY, PTPN4, SETDB2, PTK2, TERF2, IGFBP5, MGAT5, ATP11C, SNX10, PATL1, PCNP, SLC1A2, SIPA1L3, ATP8A2, AC126283.1, EPHA7, BLTP3A, PDS5A, TLL1, SPN, CTDSPL2,
MICU2, EIF3H, EXOC5, IRS1, ATXN3, UGCG, HIPK3, TIMM10B, ZNF268, RSBN1, MECP2, ZNF292, MON2, ICE1, FOXN2, SEPTIN2, NAP1L1, REV3L, PRCP, ZC3H4, GXYLT1, AIRIM, DST, PLA2G12A, ALG2,
SLC25A37, CEPT1, YTHDC2, PRKCB, KDELR2, DCAF7, SOS2, FZD3, TMEM161B, RABEP1, PIGG, ARPC3, EIF4E, RORA, NFIB, KIF14, HOXA9, AMMECR1L, DIO2, SLC17A5, TEAD1, SNRK, NREP, GLE1, CSNK1G1,
C11orf68, ELOVL6, ALDH1A3, CGGBP1, CLOCK, OTUD4, BRWD1, AASDHPPT, NRG3, BHLHE41, EIF4E3, GNG12, SLFN11, RAB14, ZC3H11A, HMOX1, KIF1B, RNF152, TOPORS, CLDND1, EIF4EBP2, EIF3J, IPO7, USP6NL, CELF1,
ORMDL1, ELL2, DIP2B, POLR3D, PPIP5K2, PGR, CYBRD1, CHD6, ATP2B1, KLC1, ZRANB2, CPSF6, WSB2, ITPRIPL2, DNAJC16, CNKSR3, SLC22A23, RAP1B, TRIM13, F3, ZKSCAN1, WWTR1, KLHL8, SDE2, UBE2N,
TOR1AIP2, SLITRK5, LRRC57, DCBLD2, HOXB8, HNRNPUL2, WDR35, ZNF605, HGSNAT, NRCAM, BCL10, GLDN, PDIK1L, ZBED4, SH3PXD2A, KRABD5, RHOQ, VAPB, SRPK2, NUDCD3, PDS5B, PTCH1, CREBZF, ENPP4, CALD1,
RAB3GAP2, CNOT9, WEE1, CIPC, PSD3, CISD1, GAD2, ENTPD1, ARL5B, ETS1, HNRNPA0, NUS1, G3BP1, NAGA, LIN28B, MARCKS, PMAIP1, TRIM25, TTBK2, CDK13, ZSCAN29, MGAT4A, MAP3K7, KIAA1191, AFTPH,
ZNF425, MXI1, HHIP, KLF12, TTC14, ZFP91, AC008575.1, NAV1, RBMS1, CLIP1, KCNC2, NLN, TRIM22, PTGS2, MTAP, CAMK4, DEPDC1B, SNTB2, ZNRF3, TENT4A, CCDC6, MSRB3, PFKFB2, GBF1, AP1G1,
ZBTB44, AFF4, AP1S2, LYSMD2, FGD6, CLASP2, RSPRY1, NKAPD1, TMEM209, CCDC88A, RAPGEF2, PROSER2, TMEM184C, ZNF460, AC132217.2, PCCB, ZNF24, LIMD1, MXD1, OXNAD1, EBF3, ALDH7A1, NRIP1, TMEM64, NFKBIZ,
AQR, RALA, MKLN1, SEL1L, WDR37, FAM168B, SMAD2, ZFHX3, SP1, PRPF18, TCP1, TRIM36, RAB11FIP2, ELOVL5, EIF5, ENDOD1, SHISAL1, TMEM41A, FLRT2, TJP2, GPATCH2L, CDH11, CCDC90B, SWAP70, PTAR1,
ORC4, SLC25A40, FZD8, LNPK, AFAP1, RNF20, CARNMT1, SLC35D1, MED1, PPM1A, LIN54, APBB2, DSTYK, PODXL, STAU2, VOPP1, TTC33, IGFBP3, DYNC1LI2, ZNF148, NAA30, ST8SIA3, KLHL17, SMCHD1, IPMK,
ATXN1L, LNPEP, ARHGEF12, TFRC, ABI1, NUCKS1, IL6R, SDC2, CAPZA2, NEMP1, STAT3, UBE2W, UBE2K, JCAD, AC019117.1, GOLGB1, GRSF1, MCCC2, VKORC1L1, HMGN4, NUFIP2, MAPK14, CXCL12, FDX1, RETSAT,
NAA25, NFIX, YWHAG, SEPTIN8, RIMS3, ZNF264, DENND11, VPS36, PLAG1, CDK6, GNG2, PIK3R1, SMG1, DAAM1, CBLN4, CEMIP, CNTNAP2, VAPA, MTA2, TXNRD1, GLI3, CSNK2A1, THNSL1, ITCH, MAP4K3,
MARCKSL1, PRP4K, PHC3, PHF6, THAP12, MAN1A2, RPS6KB1, PPP1R15B, DCTN5, MED14, STC1, IL13RA1, CCNT2, TFF3, EPS15, KIT, SGPL1, KCNB1, PHF8, SNX9, USP21, MRPL19, TTC3, TGFB2, AHR,
GSTA4, ZBTB18, ETF1, CKAP4, ARHGAP12, SHANK2, POU2F1, ZNF451, IL1RAP, MAP4K5, SIX4, TRABD, HCFC2, RECK, STAM, CPSF7, TACSTD2, CRACDL, TP53INP1, AEBP2, PAPOLG, SMIM13, TMEM263, ATP2B2, UTP11,
SLC35G2, CSNK1G3, ZC3H13, HELZ, SLAIN2, ERLIN2, FBXO21, C9orf152, BNC2, SYTL4, SRP72, RAP2B, EPM2AIP1, IRS2, NNT, GNPDA1, CUX1, ZNF275, FAM199X, MDM4, MIER1, KREMEN1, SELENOW, NFIA, XBP1,
PDE7B, TNPO3, HDLBP, COL12A1, CD9, PIGK, LMO7, ZNF624, DSTN, RUNDC3B, REPS2, NKX3-1, MID1IP1, CCNT1, NUP155, MTUS1, SEMA3A, ERCC6, SYT5, ZBTB43, ZEB1, FBXO3, ABCA1, PGAP1, CEP170B,
HTR2A, ADAM9, RAI14, DUSP3, FKBP5, MAP7D2, AZIN1, SELENOP, KPNA4, ARFGEF1, NFAT5, FCHO2, MPLKIP, CACNA2D1, SPTLC2, FBXL17, TIMP3, COMMD8, CMTM6, NIPSNAP3A, FAR1, ZNF805, ALG13, VAMP2, SSR1,
TXNDC17, GFRA1, RAPGEF6, MAP1B, EIF4G2, FBXO30, AL135905.2, PIKFYVE, NIPAL3, ZNF747, CHUK, ZFHX4, PIK3C2A, ZBTB38, DMAC1, FGF13, CLIC4, ETV1
